Relations of Homo sapiens PRSS42P in curated interaction databases, through Pathway Commons

PRSS42P interacts with DLGAP4 (BioGRID) [PMID 33961781]; EGFR (BioGRID) [PMID 28065597]; RNASEL (BioGRID) [PMID 33961781]; TTC19 (BioGRID) [PMID 33961781]; TUBB3 (BioGRID) [PMID 33961781]; TUBB8 (BioGRID) [PMID 33961781].